Organism: Drosophila melanogaster
Source: FlyBase gene groups

Members (3):
- Atg12 (Autophagy-related 12)
- Atg5 (Autophagy-related 5)
- Atg16 (Autophagy-related 16)

Gene group: Atg12-atg5-atg16 complex (ATG-C)
Identifier: FBgg0000199
Parent terms: subgroup of Autophagy-related complexes (ATG-CPX)
